Cell type: CD4+ T cell, Blood
Species: Homo sapiens
Database: CellMarker 2.0
Cell Ontology: CL:0000624
Papers: HIV persists in CCR6+CD4+ T cells from colon and blood during antiretroviral therapy. AIDS (London, England) 2016 (PMID 27835617) | Multiplexed enrichment and genomic profiling of peripheral blood cells reveal subset-specific immune signatures. Science advances 2019 (PMID 30746468) | Sex Differences in Older Adults' Immune Responses to Seasonal Influenza Vaccination. Frontiers in immunology 2019 (PMID 30873150) | Mass Cytometry Identifies Distinct Subsets of Regulatory T Cells and Natural Killer Cells Associated With High Risk for Type 1 Diabetes. Frontiers in immunology 2019 (PMID 31130961) | The rs75862629 minor allele in the endoplasmic reticulum aminopeptidases intergenic region affects human leucocyte antigen B27 expression and protects from ankylosing spondylitis in Sardinia. Rheumatology (Oxford, England) 2019 (PMID 31209470) | Candidate Markers for Stratification and Classification in Rheumatoid Arthritis. Frontiers in immunology 2019 (PMID 31338093) | Integrin and transcriptomic profiles identify a distinctive synovial CD8+ T cell subpopulation in spondyloarthritis. Annals of the rheumatic diseases 2019 (PMID 31471299) | MetaCell: analysis of single-cell RNA-seq data using K-nn graph partitions. Genome biology 2019 (PMID 31604482)
Tissue: Blood
Condition: normal

Marker genes (62):
- CD3: company (PMID ); experiment (PMID 30873150, 31130961, 31471299, 34925369, 35185925); review (PMID 35116020)
- EGFR (epidermal growth factor receptor): experiment (PMID 34712225)
- KLRB1 (killer cell lectin like receptor B1): reported as CD161; experiment (PMID 33662368)
- TNFSF13 (TNF superfamily member 13): experiment (PMID 34712225)
- CDKN2A (cyclin dependent kinase inhibitor 2A): experiment (PMID 34712225)
- ERAP1 (endoplasmic reticulum aminopeptidase 1): experiment (PMID 31209470)
- GZMA (granzyme A): experiment (PMID 35185882)
- PTGDR2 (prostaglandin D2 receptor 2): reported as CRTH2; experiment (PMID 33662368)
- HLA-B27: experiment (PMID 31209470)
- SOHLH2 (spermatogenesis and oogenesis specific basic helix-loop-helix 2): review (PMID 33875642)
- ZNRF3 (zinc and ring finger 3): experiment (PMID 35040131)
- IKZF2 (IKAROS family zinc finger 2): review (PMID 33875642)
- CD8+: experiment (PMID 35069546)
- ERAP2 (endoplasmic reticulum aminopeptidase 2): experiment (PMID 31209470)
- ERVW-1 (endogenous retrovirus group W member 1, envelope): experiment (PMID 31616420)
- FOX: review (PMID 33875642)
- HERV-K: experiment (PMID 31616420)
- KHDC3L MII-6: experiment (PMID 31847873)
- CDR1 (cerebellar degeneration related 1): experiment (PMID 35222422)
- LTB (lymphotoxin beta): reported as TNFSF3; experiment (PMID 32114394, 33674591)
- KHDC3L MII-2: experiment (PMID 31847873)
- IFN-γ: experiment (PMID 31616420)
- HLA-B*2705: experiment (PMID 31209470)
- rs75712673: review (PMID 33875642)
- CCR7 (C-C motif chemokine receptor 7): experiment (PMID 32286271, 32554932, 34484194, 34531370)
- IRF8 (interferon regulatory factor 8): experiment (PMID 34712225)
- ZFP36L1 (ZFP36 like 1 zinc finger CCCH-type): experiment (PMID 34276705)
- IL7R (interleukin 7 receptor): experiment (PMID 35185882)
- SOX: review (PMID 33875642)
- MEIS2 (Meis homeobox 2): experiment (PMID 34712225)
- CD4 (CD4 molecule): company (PMID ); experiment (PMID 30746468, 30873150, 31130961, 31338093, 31471299, 33224147, 33959124, 34484194, 34899693, 34925369, 35185925)
- CCR6 (C-C motif chemokine receptor 6): experiment (PMID 27835617)
- ZFP36 (ZFP36 zinc finger CCCH-type): experiment (PMID 34276705)
- HERV-H: experiment (PMID 31616420)
- TCF7 (transcription factor 7): experiment (PMID 35185882)
- KHDC3L MII-5: experiment (PMID 31847873)
- ALDH1A1 (aldehyde dehydrogenase 1 family member A1): experiment (PMID 33983114)
- GZMB (granzyme B): experiment (PMID 35185882)
- CDR2 (cerebellar degeneration related protein 2): experiment (PMID 35222422)
- TRIM21 (tripartite motif containing 21): experiment (PMID 31613747)
- CD3D (CD3 delta subunit of T-cell receptor complex): experiment (PMID 31604482, 34484194); review (PMID 34785648)
- KHDC3L MII-1: experiment (PMID 31847873)
- IDH1 (isocitrate dehydrogenase (NADP(+)) 1): experiment (PMID 34712225)
- CD3E (CD3 epsilon subunit of T-cell receptor complex): experiment (PMID 34899693)
- EN1 (engrailed homeobox 1): review (PMID 33875642)
- CD4+: experiment (PMID 35069546)
- DLA-CTC: experiment (PMID 34848855)
- ZEB2 (zinc finger E-box binding homeobox 2): experiment (PMID 35185882)
- TNF-α: experiment (PMID 31616420)
- KHDC3L MII-3: experiment (PMID 31847873)
- SELL (selectin L): experiment (PMID 32286271, 34531370)
- KLRG1 (killer cell lectin like receptor G1): experiment (PMID 35185882)
- CD79A (CD79a molecule): experiment (PMID 31604482)
- HLA-B*2709: experiment (PMID 31209470)
- IL32 (interleukin 32): experiment (PMID 33397893)
- CD27 (CD27 molecule): experiment (PMID 35397197)
- IL10 (interleukin 10): reported as IL-10; experiment (PMID 31616420, 34893640)
- LRRN3 (leucine rich repeat neuronal 3): experiment (PMID 32286271)
- GZMK (granzyme K): experiment (PMID 35185882)
- rs75862629: experiment (PMID 31209470)
- FOXO3 (forkhead box O3): experiment (PMID 34712225)
- RNF43 (ring finger protein 43): experiment (PMID 35040131)
